# RBPJL (recombination signal binding protein for immunoglobulin kappa J region like)

Organism: Homo sapiens
Source: ChEA3, GTEx co-expression library
Content: the 300 genes whose expression follows the factor's most closely across GTEx samples

Co-expressed genes (300):
KLK1, CTRL, CEL, SYCN, KIRREL2, CPB1, CTRB1, SERPINI2, AQP12B, CELA3A, PRSS1, SCTR, CTRC, TMED11P, PLA2G1B, CELA2B, ERP27, PNLIPRP1, RHOXF1P1, CLPS, CPA1, FBXW12, CPA2, CELA3B, AMY2B,
SEL1L, CELA2A, PDX1, CFTR, TPST2, CELP, LINC01829, PRSS3, PNLIP, SLC43A1, SPINK1, NR5A2, PDIA2, CTRB2, INS, IL22RA1, AQP12A, GUCA1C, SLC38A5, AMY2A, GP2, SLC39A5, LINC00339, LHFPL5, MNX1-AS2,
ERO1B, PRDX4, PTF1A, MNX1, OR6M1, BHLHA15, TECPR1, SLC30A8, KCNK16, ARSL, FKBP11, TMEM97, SLC4A4, AQP8, ERICH5, ANXA4, LMF2, GCG, SLC30A2, BACE1, GLP1R, OR6T1, XPNPEP1, PKHD1, ANKRD62,
TMED6, FAM3B, UBE2R2-AS1, NPHS1, EPB41L4B, CFTR-AS1, CDRT15P3, GATM, CLDN10, ARPIN, RNF186, OR10G4, PLPP5, HOMER2, ENKD1, SLC33A1, PRSS16, SRPRB, GPHA2, TDH, TEX11, TRPV6, SPSB4, CLPSL2, ZNF98,
PSEN2, AMY1B, PSMD6, SLC16A12, CUZD1, NAA16, GCAT, LINC01238, LINC01625, LINC02532, LGR4, BCAT1, OR4D5, GRPR, TC2N, G6PC2, GRB10, IFT20, ZNF33B, LGALS2, GPR119, DCDC2, GNMT, FAM87A, SRPRA,
REG1A, LINC01237, NEURL3, OR8D4, ALG5, MAP3K21, TAS2R41, TMEM51-AS1, LINC01942, MNX1-AS1, FAM174B, SERP1, GVQW3, EEF1AKMT3, ONECUT1, SUCO, EGF, TMEM52, EIF4EBP1, SMPDL3B, COMTD1, KSR1, LINC02347, PACSIN2, UBA5,
ARL5C, SEC61B, SSR4, NUCB2, MKNK1, GMNN, RRBP1, GPR150, TM7SF3, BNIP3, PPP2R2D, SND1, BICDL2, TPRN, PDCD4, SLC25A45, PGGHG, CRACR2B, TIMCC, DAP, TRHDE, TBC1D30, OR10G6, MPV17L, CLPSL1,
PYCR1, LINC01143, SEC63, LINC00671, SH3YL1, NOMO1, SHISAL2B, EIF2AK3, HSD17B8, SPAG4, AMY1A, FUT1, IAPP, C2CD4B, NRG4, SPCS3, SSR2, GSTA2, MAN1A2, KIF12, DHRS12, RPH3AL, AMY1C, HM13, N4BP2,
SYVN1, P4HB, VAV2, TMEM51, KCTD14, ALG2, SHC2, THAP12, PIKFYVE, PGM3, SIDT2, CATSPERB, FAM167A-AS1, ICA1, ODR4, CEACAM16, FOXA3, PLXNA2, HERPUD1, LARP1B, CMTM8, CHST4, PPY2P, INSR, SLC38A10,
REG3G, SERPINA4, TMEM125, IMPA2, CLDN10-AS1, ZNF706, ZNF710, RNF212, NUDT9, TMED2, ASCL5, VPS51, PM20D1, LACTBL1, CBS, DNAJB9, LFNG, FSCN2, KIAA1549, AKR7A3, DNMT3B, XBP1, FBXL8, IFRD1, ZSCAN2,
TMEM258, SNHG8, CHID1, SLC3A1, ELAPOR1, NLE1, FAIM, POLR1D, PABPC4, PLEKHH3, MGAT4A, CCDC198, MATN4, RFC1, LINC01836, TTC17, CGB3, TMED10, QTRT1, REG1B, ARHGEF38, RASEF, ADM2, INTS10, MBL1P,
PGAP6, SEC61A1, TMED9, SSR3, ARFGAP3, PCMTD1, AKAP7, TMEM39A, MYO5C, ACSM6, MOB3C, DNAJC3, PELI2, ZFPM1, BET1L, PAFAH2, ITPRID2, SEC11C, GALNT11, SRM, ALDH1L2, FOXA2, ERN1, YIPF4, RPL36AL
